GO term: late endosome membrane
Species: Candidozyma auris
Database: Gene Ontology annotations
Description: The lipid bilayer surrounding a late endosome.
Identifier: GO:0031902
Parent terms: is a endosome membrane; part of late endosome
Aspect: cellular component
Evidence codes: IEA electronic annotation

Genes annotated directly (1):
- B9J08_003344: located in, IEA
